Organism: Homo sapiens
Source: Enrichr library PFOCR Pathways 2023
Set type: genes read from a pathway figure of a published paper
Resource: https://pfocr.wikipathways.org/

Genes (9):
DDC, RAD17, RFC2, DRC1, MRE11, RFC3, RFC4, RFC5, PCNA

Gene set: PMC123677 F3
Study: PMC123677
